Organism: Caenorhabditis elegans
Source: WormEnrichr library GO Biological Process GeneRIF
Set type: genes linked to the term through PubMed papers that mention both

Genes (71):
unc-3 zfp-1 ets-4 hlh-13 sox-2 jmjd-1.2 casy-1 mtm-6 nlg-1 dcap-2 pmk-1 shc-1 dpy-18 max-1 gon-1 cmk-1 dcap-1 madd-4 ssup-72 oig-1 csr-1 dlk-1 cam-1 cebp-1 unc-18
svh-2 pmk-2 unc-30 daf-7 lin-17 sup-26 mir-58.1 sydn-1 lrk-1 rpm-1 pros-1 vang-1 ctbp-1 tmc-1 zyx-1 aak-2 wsp-1 unc-75 gtl-2 mut-16 ceh-36 lin-32 eif-2A dapk-1 rbr-2
nurf-1 pinn-1 ddr-2 unc-116 unc-13 riok-1 dma-1 atg-18 srh-234 par-1 rab-28 glrx-10 tom-1 eif-2beta daf-28 anc-1 ire-1 rab-10 rict-1 exc-7 unc-40

Set: regulation of nervous system development (GO:0051960)
